Organism: Canis lupus familiaris
Source: Gene Ontology annotations
Aspect: biological process
Evidence codes: IBA biological aspect of ancestor; IEA electronic annotation

Genes annotated directly (3):
- TH (tyrosine hydroxylase): involved in, IBA
- SNCA (synuclein alpha): involved in, IBA
- ADORA2A (adenosine A2a receptor): involved in, IBA

Genes annotated directly: involved in, IEA (7):
CRH, CRHBP, DRD1, DRD2, DRD3, DRD4, DRD5

Further genes annotated to more specific terms (1):
- SLC6A2 (solute carrier family 6 member 2)

GO term: synaptic transmission, dopaminergic
The vesicular release of dopamine. from a presynapse, across a chemical synapse, the subsequent activation of dopamine receptors at the postsynapse of a target cell (neuron, muscle, or secretory cell) and the effects of this activation on the postsynaptic membrane potential and ionic composition of the postsynaptic cytosol. This process encompasses both spontaneous and evoked release of neurotransmitter and all parts of synaptic vesicle exocytosis. Evoked transmission starts with the arrival of an action potential at the presynapse.
Identifier: GO:0001963
Synonyms: dopaminergic synaptic transmission
Parent terms: is a chemical synaptic transmission
Child terms with annotated genes: dopamine uptake involved in synaptic transmission (1)
